Organism: Homo sapiens
Source: Gene Ontology annotations
Aspect: molecular function
Evidence codes: IBA biological aspect of ancestor; IDA direct assay; ISS sequence or structural similarity; TAS traceable author statement

Genes annotated directly (5):
- CYP4F12 (cytochrome P450 family 4 subfamily F member 12): enables, ISS
- CYP4A11 (cytochrome P450 family 4 subfamily A member 11): enables, IDA PMID:18433732; TAS PMID:7679927; IBA
- CYP4F8 (cytochrome P450 family 4 subfamily F member 8): enables, TAS PMID:10405341
- CYP4F2 (cytochrome P450 family 4 subfamily F member 2): enables, IDA PMID:18433732
- CYP4A22 (cytochrome P450 family 4 subfamily A member 22): enables, IBA

GO term: alkane 1-monooxygenase activity
Catalysis of the reaction: octane + reduced rubredoxin + O2 = 1-octanol + oxidized rubredoxin + H2O.
Identifier: GO:0018685
Synonyms: alkane 1-hydroxylase activity
Parent terms: is a oxidoreductase activity, acting on paired donors, with incorporation or reduction of molecular oxygen, reduced iron-sulfur protein as one donor, and incorporation of one atom of oxygen
